Organism: Xenopus tropicalis
Source: Gene Ontology annotations
Aspect: molecular function
Evidence codes: IBA biological aspect of ancestor; IEA electronic annotation; ISS sequence or structural similarity

Genes annotated directly (3):
- acyp1: enables, IEA; IBA
- acyp2: enables, IEA; ISS; IBA
- LOC101733443 (acylphosphatase-1-like): enables, IEA; IBA

GO term: acylphosphatase activity
Catalysis of the reaction: an acyl phosphate + H2O = a carboxylate + phosphate.
Identifier: GO:0003998
Parent terms: is a pyrophosphatase activity
